# exit from mitosis

Organism: Homo sapiens
Source: Gene Ontology annotations
Aspect: biological process
Evidence codes: IDA direct assay; IEA electronic annotation; IMP mutant phenotype; ISS sequence or structural similarity

The cell cycle transition where a cell leaves M phase and enters a new G1 phase. M phase is the part of the mitotic cell cycle during which mitosis and cytokinesis take place.

Genes annotated directly (11):
- CHMP2A (charged multivesicular body protein 2A): involved in, IMP PMID:26040712
- CHMP4B (charged multivesicular body protein 4B): involved in, IMP PMID:26040712
- CHMP7 (charged multivesicular body protein 7): involved in, IMP PMID:26040712
- CLASP1 (cytoplasmic linker associated protein 1): involved in, IMP PMID:16866869; IEA
- CLASP2 (cytoplasmic linker associated protein 2): involved in, IMP PMID:16866869; IEA
- CTDP1 (CTD phosphatase 1): involved in, IMP PMID:22692537
- EPS8 (EGFR pathway substrate 8, signaling adaptor): involved in, ISS; IEA
- PPP2R2D (protein phosphatase 2 regulatory subunit Bdelta): involved in, ISS
- SPAST (spastin): involved in, IMP PMID:26040712
- UBE2C (ubiquitin conjugating enzyme E2 C): involved in, IMP PMID:19822757
- UBE2S (ubiquitin conjugating enzyme E2 S): involved in, IDA PMID:19820702; IMP PMID:19822757; IEA

Identifier: GO:0010458
Synonyms: exit from mitotic division; mitotic exit
Parent terms: is a mitotic cell cycle phase transition; part of mitotic nuclear division
